Alizarin CTD 00000524
Homo sapiens, Enrichr library DSigDB

Set type: genes related to a drug: targets, kinase assay hits, perturbation signatures and literature links
Resource: http://tanlab.ucdenver.edu/DSigDB/DSigDBv1.0/

Genes (29):
ALOX15, HPGD, CYP3A4, CYP2E1, UGT1A9, NFE2L2, SIX1, PLA2G3, KDM4A, UGT1A10, CBX1, KDM4E, CYP1B1, AHR, MAPT, POLH, HSD17B10, KEAP1, CYP2A6, FEN1, UGT1A8, PAFAH1B3, UGT1A7, UGT1A1, CYP1A1,
PRMT1, ESR1, CYP1A2, UGT2B15
